Cell type: Stem-like CD8+ T cell, Kidney, Kidney cancer
Species: Homo sapiens
Database: CellMarker 2.0
Papers: Helpless Priming Sends CD8+ T Cells on the Road to Exhaustion. Frontiers in immunology 2020 (PMID 33123174)
Tissue: Kidney
Condition: Kidney cancer

Marker genes (1):
- CD28 (CD28 molecule): experiment (PMID 33123174)
